# ADNP2 (ADNP homeobox 2)

Organism: Homo sapiens
Source: ChEA3, Enrichr query co-occurrence library
Content: the 300 genes that most often appear with the factor in gene lists submitted for enrichment analysis

Co-occurring genes (298):
NCOA3, EGR1, BHLHE40, FEM1C, PDPK1, HOOK2, LRIG1, DDIT4, ATF3, SRCAP, HHAT, JUN, ARID5B, AURKB, CELSR1, EPRS1, CDKN1A, NFIL3, GADD45A, CHD6, IRS2, TRAF3, KLF6, HOOK1, TRIB1,
POLR1B, DUSP12, CHD7, PRNP, ITM2C, SLC7A5, DHX15, CTDSP2, PXDN, SGK1, PTP4A1, PITRM1, AFF4, ZFP36L1, PIGU, IRF2BP2, HIF1A, INSL3, IER5, DDR2, EIF1, SLC38A2, HNRNPU, KDM5B, JMJD1C,
FOS, POLR1G, BRD2, SERPINB8, NUP153, MAFF, EFNA2, GADD45B, RYBP, MYC, JARID2, JUNB, SLC7A1, PPP1R15B, BTG1, HSP90AA1, LCOR, MCL1, SMAD7, FOSL2, DLEC1, DUSP5, PFKFB3, FOXO3, ELL2,
HECA, FUBP1, CISD2, CLIC4, SIRT1, DDX21, SLC25A21, ZFHX3, HSPA8, IFRD1, KLF10, NEDD4L, HSPA5, ID2, EIF5, DPYSL2, PMAIP1, BTG2, PIK3R1, ETF1, KDM6B, TIPARP, MELTF, CHD2, RHOB,
TSC22D2, ABCA1, VEGFA, DNPEP, PKN1, FADS1, ZFP36, AZIN1, BCL6, CHD1, AHNAK, TNFAIP3, SLC3A2, PLPPR3, SLC2A1, THBS1, TSC22D1, ETS2, NR1D2, ZBTB10, ZNF292, GTPBP4, RGS2, KLF4, IVNS1ABP,
EZR, PHLDA1, HSPH1, AGO2, NR4A2, MRTFA, KLF3, OSER1, NRIP1, ARID1A, CHEK2, ARID1B, LONP1, TGIF1, ZFP36L2, MSH6, SFPQ, PRKCSH, MAPK6, FLNB, RRM2, CEBPB, NFKB1, GNPDA1, SRSF1,
NAMPT, PPP1R15A, ERRFI1, DUSP6, IER3, NFE2L2, ADNP, SPEN, HMGCR, TFRC, ZCCHC2, SLC20A1, ID3, IGF2R, CD44, CHD9, FANCA, ARID2, INSL6, SKIL, SLC2A3, GNA13, NFKBIA, ENC1, BRIP1,
INSIG1, SBDS, B3GNT2, SON, TRIM24, MRPS12, AKAP12, ACTN1, CCNT1, RBM15, ETV6, TLE3, BCOR, TNPO1, ZMIZ1, MYH9, ZFAND5, DNAJB1, ATF4, DYRK1A, SPRED2, LAMC1, AHCTF1, FOXP1, FOXN3,
PDE4D, NR4A1, JUND, PIM3, MAP4K4, REL, EP300, TCF7L2, GDF15, BCL2, LBR, IQGAP1, ETS1, PELI1, MGAM, SLC7A11, SESN2, IGF1R, BCLAF1, TMPO, KPNB1, PLK2, MYO10, NAV2, RTN4,
TBL1XR1, KIF1B, ACTB, NFAT5, RORA, ATAD2, ANKRD12, HBEGF, SMAD4, NUP98, NOTCH1, ARL5B, CCND2, SOCS2, SPTBN1, ATF7IP, HMGB2, SERTAD2, ZSWIM6, KLF9, CREBBP, CDK6, UBC, DHX8, DDX3X,
MCM2, MTHFD2, SOX4, EZH2, SORL1, USP3, SEC14L1, SGMS1, PER2, ABL2, ZBTB43, UGCG, MED13L, KDM3A, FOSB, TNKS, IER2, MAFG, RREB1, TUBB2A, ZHX2, LDLR, CSRNP1, HIVEP1, GATD3,
DUSP10, ITGA6, GABARAPL1, SMARCC1, H1-2, CREM, WNK1, TXNRD1, ATP2B1, CPEB4, ARRDC3, ALCAM, ZMYND8, KMT2C, WEE1, FNDC3A, PPIF, GSE1, GLS2, FAT1, SYNCRIP, CITED2, CDK12
